Organism: Candidozyma auris
Source: Gene Ontology annotations
Aspect: biological process
Evidence codes: IEA electronic annotation

Genes annotated directly: acts upstream of or within, IEA (4):
B9J08_001824, B9J08_003922, B9J08_004369, B9J08_005216

GO term: p38MAPK cascade
A MAPK cascade containing at least the p38MAPK (MAPK14) MAP kinase, or Hog1 in yeast. It starts with the activation of a MAP3K, and the consecutive activation of a MPK2K and of p38MAPK. The cascade can also contain an additional tier: the upstream MAP4K. The kinases in each tier phosphorylate and activate the kinases in the downstream tier. The p38MAPK cascade is activated by stress signals, including hyperosmolarity, as well as by G protein-coupled receptors, growth factors, and cytokines, and results in cellular responses such as cell proliferation, cell differentiation, apoptosis and inflammation.
Identifier: GO:0038066
Synonyms: p38 cascade; p38 MAPK cascade
Parent terms: is a MAPK cascade
